Gene list: MP:0001882 abnormal lactation
Species: Mus musculus
Database: Enrichr library MGI Mammalian Phenotype 2017
Set type: genes associated with a phenotype

Genes (29):
Afap1, Btn1a1, Cav1, Cebpb, Chuk, Csf1, Ddr1, Elf5, G0s2, Gal, Ghrhr, Gja1, Gusb, Hoxc6, Hr, Id2, Lepr, Mfge8, Mrtfa, Neat1, Nme1, Oxt, Pgr, Plg, Prlr,
Rxfp1, Xdh, Thrsp, Timp3
